Organism: Homo sapiens
Source: Enrichr library Virus-Host PPI P-HIPSTer 2020
Set type: human proteins that interact, or are predicted to interact, with a virus or viral protein
Resource: http://phipster.org/

Genes (20):
- APP (amyloid beta precursor protein)
- ARHGEF4 (Rho guanine nucleotide exchange factor 4)
- BRCA1 (BRCA1 DNA repair associated)
- CTNNB1 (catenin beta 1)
- GRB2 (growth factor receptor bound protein 2)
- ITGA4 (integrin subunit alpha 4)
- RAD23B (RAD23 nucleotide excision repair protein B)
- SFN (stratifin)
- SPTBN1 (spectrin beta, non-erythrocytic 1)
- SRC (SRC proto-oncogene, non-receptor tyrosine kinase)
- STAT1 (signal transducer and activator of transcription 1)
- STAT3 (signal transducer and activator of transcription 3)
- TPM1 (tropomyosin 1)
- TRIM25 (tripartite motif containing 25)
- YWHAB (tyrosine 3-monooxygenase/tryptophan 5-monooxygenase activation protein beta)
- YWHAE (tyrosine 3-monooxygenase/tryptophan 5-monooxygenase activation protein epsilon)
- YWHAG (tyrosine 3-monooxygenase/tryptophan 5-monooxygenase activation protein gamma)
- YWHAH (tyrosine 3-monooxygenase/tryptophan 5-monooxygenase activation protein eta)
- YWHAQ (tyrosine 3-monooxygenase/tryptophan 5-monooxygenase activation protein theta)
- YWHAZ (tyrosine 3-monooxygenase/tryptophan 5-monooxygenase activation protein zeta)

Gene list: Influenza A virus (A/Puerto Rico/8/1934(H1N1)) nonstructural protein 1 (gene: NS1)
